Organism: Homo sapiens
Source: Harmonizome dataset HuGE Navigator Gene-Phenotype Associations
Set type: phenotype
Association: gene-phenotype associations by automated GWAS curation
Measurement: genetic association by text-mining

Genes (8):
APOC3 F13A1 F2 F5 FGA GATA4 MTHFR NKX2-1

Gene list: Foramen Ovale, Patent
